GO term: 3',5'-cGMP-inhibited cyclic-nucleotide phosphodiesterase activity
Species: Bos taurus
Database: Gene Ontology annotations
Description: Catalysis of the reaction: nucleoside 3',5'-cyclic phosphate + H2O = nucleoside 5'-phosphate; catalytic activity is decreased in the presence of cGMP.
Identifier: GO:0004119
Parent terms: is a 3',5'-cyclic-nucleotide phosphodiesterase activity
Aspect: molecular function
Evidence codes: IEA electronic annotation

Genes annotated directly (1):
- PDE3A (phosphodiesterase 3A): enables, IEA
